# ZNF91 (zinc finger protein 91)

Organism: Homo sapiens
Source: ChEA3 tissue library, hematopoietic
Content: genes co-expressed with the factor in samples of this tissue

Co-expressed genes (300):
RP11-317F20.2, SAPCD2P4, ZNF337, RPL12P20, RP11-758I14.3, RP11-671E7.1, ATP6V1E2, ERP27, MIX23P1, RP11-1180F24.3, RP11-316K19.3, C1GALT1P1, ANKRD62P1, CCDC66, ZNF725P, RP11-760D2.4, CDC14B, SNHG28, AC005017.2, RP11-156J23.1, TBC1D23, SMAD1, RP11-281J9.1, AC004019.10, XRN1,
GLUD1P2, HSPA2, RPL29P23, SLC25A1P3, ATP9B, TMEM130, RAB33B, RP1-28C20.1, CCDC60, KRT18P41, DMAC2L, LHFPL5, A1BG, AC007906.1, AC079807.1, LAG3, REXO2, RP4-620F22.3, RP11-1396O13.1, SLC28A2, KAT14, CFL1P1, NPAP1P2, ETV5, DRC5,
LZTFL1, RP11-641C17.3, CHST6, NMBR, TPTEP1, ZNF677, ZNF280D, ABCC11, RP11-793H13.10, NCOA2, ZNF112, ACTBP7, ARGFXP1, CXCL17, GTF2IRD2B, KDM7A, TLE1P1, TRIM68, AC068538.2, ABTB3, DIS3, HDIP1, RP11-597G23.1, ORC4, EIF4BP2,
ULK2, SIGLEC31P, AC073657.1, CASP3P1, AL049794.1, SLC5A12, MOGAT3, NEK1, CLDN4, ZNF557, AC104978.1, HAS2, AKR7L, SH2D3A, FARP1, KIR3DX1, RP11-496H1.1, DOCK7, ESYT3, ACTR6, UEVLD, ASTN2, NPY6RP, RP1-95L4.2, ADGRG6,
RP11-809N15.3, ANKRD62, ZNF607, SESN1, TSPAN33, ZNF559-ZNF177, RP11-484L7.1, APOL2, MAB21L3, RPL10P14, UTP3, TANGO6, PCNX4, RFTN2, ZBTB44, PLPP2, HES2, ANKRD10, PPP1R42, PRELP, TRPM7, TMPRSS11B, KLK7, TBC1D8B, MFSD8,
DENND2A, OSBPL10, KSR2, TSPAN10, PRKN, CYP4F8, IHO1, ACSM5, ROCK1, SLC6A20, CATSPER3, HYCC2, SEC63, BMS1P9, CCDC24, ADAM29, FIP1L1, GGT6, RP11-757G14.3, DISP2, FSIP2, GLB1L3, ZNF101, MYLK3, FPGT-TNNI3K,
AC090154.1, ZNF382, KLHL28, SPATA6L, STKLD1, RERG, RP11-705C15.2, MYH7B, TAC4, TCF23, RP5-928E24.4, RP11-460G11.2, ZNF547, ZNF599, RP11-382D8.5, NOS1, FER1L4, GLI2, DBF4B, SYNPO2L, MAS1, OTUD7B, NMNAT1, AC005281.1, PRR27,
SRGAP3, IYD, ERICH4, HUNK, LDC1P, TCERG1L, BLOC1S6, CA5A, SRD5A1, HAMP, KPNA5, FTLP6, ACYP1, TNNI3K, YWHAQP5, PCDHA4, AS3MT, LINC03042, ATP1B3P1, KCNE4, C1orf52, STMND1, ABCD3, BEND2, SSTR2,
RP11-493L12.6, RPSAP36, TBC1D4, SLC4A5, CELA2A, PDE4C, ZNF674, SULT1B1, PDZD2, ATCAY, FAM241A, TMEM45A, LGSN, BMPR1A, USHBP1, COX18, REXO1L1P, EFCAB6, PIGR, CCDC38, P2RX5-TAX1BP3, ESR1, APOA2, MTFMT, MYOM1,
GPLD1, STAC2, RP11-848P1.9, ZNG1E, DZANK1, DENND2C, LAMA1, DACT3, C1QTNF2, ZNF519, SLC14A2, VASH2, CTRC, MYCBPAP, NAP1L6P, RETREG1, IGFL2, MPPED2, SENP7, XKR4, CTD-2547L16.3, TMEM18, NANOG, MORC4, SVOP,
RBM18, SIM1, SULT2A1, PNO1, RP1-179N16.3, PSPN, RP13-130D24.1, EYS, RP1-34L19.1, RP11-586D19.1, PDCD4, LRRC74B, HERC2P3, CTC-422A18.2, GTF2IRD2, SFT2D3, TRPV3, CATSPER2, SCIN, ODAPH, ZNF556, PHYHD1, RP4-545C24.5, RP11-286N22.8, VENTXP4,
CHRNA7, FITM2, CFAP69, SLC1A6, TYRO3, ACOXL, KRT15, SDHDP1, VPS33A, ASGR1, RNF207, ST8SIA1, AC024560.3, CA13, NEDD4, SHISA9, RAB42, C2orf92, KB-1980E6.2, CLCN2, PIWIL2, ATP1B4, RFX3, RP11-44F14.1, HERC2P5
